aplastic anemia
Xenopus tropicalis, Alliance of Genome Resources disease annotations

A normocytic anemia that is characterized by a deficiency of red blood cells, white blood cells and platelets produced by bone marrow.

Identifier: DOID:12449
Synonyms: aplastic anemias; hypoplastic anemia; hypoplastic anemias
Parent terms: is a normocytic anemia; is a Bone Marrow Failure Disorders
Child terms with annotated genes: congenital hypoplastic anemia (68); sideroblastic anemia (11)
Evidence codes: IEA electronic annotation

Associated genes (28):
- tert (telomerase reverse transcriptase): marker via orthology, IEA based on TERT (Hsa)
- cd40lg (CD40 ligand (TNF superfamily, member 5, hyper-IgM syndrome)): marker via orthology, IEA based on CD40LG (Hsa)
- mhc2-daa (major histocompatibility complex, class II, DA alpha): implicated via orthology, IEA based on HLA-DQA1 (Hsa)
- mhc2-dab (major histocompatibility complex, class II, DA beta): implicated via orthology, IEA based on HLA-DQB1 (Hsa)
- gstt1 (glutathione S-transferase theta 1): implicated via orthology, IEA based on GSTT1 (Hsa)
- prf1.2 (perforin 1 gene 2): implicated via orthology, IEA based on PRF1 (Hsa)
- thpo (thrombopoietin): implicated via orthology, IEA based on THPO (Hsa)
- sbds (SBDS ribosome assembly guanine nucleotide exchange factor): implicated via orthology, IEA based on SBDS (Hsa)
- ephx1 (epoxide hydrolase 1, microsomal (xenobiotic)): implicated via orthology, IEA based on EPHX1 (Hsa)
- LOC100493140 (perforin-1): implicated via orthology, IEA based on PRF1 (Hsa)
- gfi1b (growth factor independent 1B transcription repressor): marker via orthology, IEA based on GFI1B (Hsa)
- tnf (tumor necrosis factor): implicated via orthology, IEA based on TNF (Hsa)
- rasa3 (RAS p21 protein activator 3): implicated via orthology, IEA based on Rasa3 (Mmu)
- cd86 (T-lymphocyte activation antigen CD86): marker via orthology, IEA based on CD86 (Hsa)
- ifng (interferon gamma): implicated via orthology, IEA based on IFNG (Hsa); IEA based on IFNG (Hsa), Ifng (Mmu)
- prf1 (perforin 1): implicated via orthology, IEA based on PRF1 (Hsa)
- fas (Fas cell surface death receptor): marker via orthology, IEA based on FAS (Hsa)
- LOC100493300 (perforin-1): implicated via orthology, IEA based on PRF1 (Hsa)
- gstm1 (glutathione S-transferase mu 1): implicated via orthology, IEA based on GSTM1 (Hsa)
- LOC105946059 (epoxide hydrolase 1): implicated via orthology, IEA based on EPHX1 (Hsa)
- gata2 (GATA binding protein 2): marker via orthology, IEA based on GATA2 (Hsa)
- dkc1 (dyskeratosis congenita 1, dyskerin): implicated via orthology, IEA based on DKC1 (Hsa)
- nbn (nibrin): implicated via orthology, IEA based on NBN (Hsa)
- LOC100489487 (perforin-1): implicated via orthology, IEA based on PRF1 (Hsa)
- anapc2 (anaphase promoting complex subunit 2): marker via orthology, IEA based on ANAPC2 (Hsa)
- LOC101732506 (perforin-1): implicated via orthology, IEA based on PRF1 (Hsa)
- tgfb1 (transforming growth factor beta 1): marker via orthology, IEA based on TGFB1 (Hsa) | implicated via orthology, IEA based on TGFB1 (Hsa)
- kit (KIT proto-oncogene receptor tyrosine kinase): implicated via orthology, IEA based on Kit (Rno)

Further genes annotated to more specific terms (68):
abcb7, alas2, brca1, brca2, brip1, calr, dhx58, epo, ercc4, faap100, fan1, fanca, fancbl, fancc, fancd2, fance, fancf, fancg, fanci, fancl, fancm, flvcr1, gh2, glrx5, hamp,
heatr3, hscb, hspa9, ifih1, il10, lars2, LOC100490752, LOC101734132, mad2l2, palb2, rad51, rad51c, rbm6, rfwd3, rigi, rpl11, rpl15, rpl18, rpl26l1, rpl27, rpl35, rpl35a, rpl5, rpl8, rps10,
rps15a, rps17, rps19, rps24, rps26, rps27, rps28, rps29, rps7, rpsa, slc25a38, slx4, trnt1, tsr2, ube2t, usp1, xrcc2, yars2
